GO0090031 positive regulation of steroid hormone biosynthetic process
Mus musculus, miEAA, miRWalk GO mature

microRNAs (15):
- mmu-let-7b-5p
- mmu-miR-122-5p
- mmu-miR-125b-5p
- mmu-miR-133a-3p
- mmu-miR-15a-5p
- mmu-miR-1a-3p
- mmu-miR-223-3p
- mmu-miR-24-3p
- mmu-miR-30e-5p
- mmu-miR-324-3p
- mmu-miR-362-5p
- mmu-miR-425-5p
- mmu-miR-758-3p
- mmu-miR-7b-5p
- mmu-miR-9-5p
